Organism: Aspergillus nidulans FGSC A4
Source: Gene Ontology annotations
Aspect: molecular function
Evidence codes: IEA electronic annotation

Genes annotated directly (1):
- ANIA_06639: enables, IEA

GO term: 2-methylcitrate dehydratase activity
Catalysis of the reaction: (2S,3S)-2-methylcitrate = cis-2-methylaconitate + H2O.
Identifier: GO:0047547
Parent terms: is a hydro-lyase activity
